normal vegetative cell population growth after short incubation in hydroxyurea
Schizosaccharomyces pombe, PomBase single-locus phenotype annotations

A cell growth phenotype in which cell population growth is normal after short incubation in hydroxyurea.

Identifier: FYPO:0009110
Synonyms: normal vegetative cell population growth after acute hydroxyurea treatment
Parent terms: is a normal vegetative cell population growth

Genes whose perturbation gives this phenotype (3):
- ssb1 (DNA replication factor A subunit Ssb1): ssb1-G78E (amino_acid_mutation, Not assayed or wild type, cell growth assay) PMID:37200372
- ssb3 (DNA replication factor A subunit Ssb3): ssb3delta (deletion, cell growth assay) PMID:37200372
- chk1 (protein kinase Chk1): chk1delta (deletion, cell growth assay) PMID:37200372
